Compound: PD231395
Species: Homo sapiens
Database: Probes & Drugs

Targets (15):
- GLMU: biochemical pActivity 4.29
- KDM4E (lysine demethylase 4E): biochemical pActivity 4.55
- KMT2A (lysine methyltransferase 2A): biochemical pActivity 5.1
- LMNA (lamin A/C): biochemical pActivity 4.95
- MAPK1 (mitogen-activated protein kinase 1): biochemical pActivity 4.7
- MAPT (microtubule associated protein tau): biochemical pActivity 4.45
- MEN1 (menin 1): biochemical pActivity 5.1
- NPC1 (NPC intracellular cholesterol transporter 1): biochemical pActivity 5.4
- NPSR1 (neuropeptide S receptor 1): biochemical pActivity 5.0
- POLB (DNA polymerase beta): biochemical pActivity 5.55
- RAB9A (RAB9A, member RAS oncogene family): biochemical pActivity 5.6
- RECQL (RecQ like helicase): biochemical pActivity 4.85
- SMN1 (survival of motor neuron 1, telomeric): biochemical pActivity 5.25
- TDP1 (tyrosyl-DNA phosphodiesterase 1): biochemical pActivity 4.3
- THRB (thyroid hormone receptor beta): biochemical pActivity 5.0
